kinase activity
Rattus norvegicus, Gene Ontology annotations

Catalysis of the transfer of a phosphate group, usually from ATP, to a substrate molecule.

Identifier: GO:0016301
Synonyms: phosphokinase activity
Parent terms: is a transferase activity, transferring phosphorus-containing groups
Child terms with annotated genes: lipid kinase activity (39); NAD+ kinase activity (2); adenylylsulfate kinase activity (2); choline kinase activity (2); creatine kinase activity (5); dephospho-CoA kinase activity (2); dolichol kinase activity (1); ethanolamine kinase activity (4); glycerol kinase activity (4); glycerone kinase activity (1); mevalonate kinase activity (1); pantothenate kinase activity (3); phosphoglycerate kinase activity (3); phosphomevalonate kinase activity (1); protein kinase activity (660); selenide, water dikinase activity (2); pyridoxal kinase activity (2); riboflavin kinase activity (2); glycerate kinase activity (1); carbohydrate kinase activity (21); amino acid kinase activity (2); nucleobase-containing compound kinase activity (36); ADP-specific glucokinase activity (1); L-seryl-tRNA(Sec) kinase activity (1); gluconokinase activity (1); acylglycerol kinase activity (2); alkylglycerol kinase activity (3); farnesyl diphosphate kinase activity (2); glucosamine kinase activity (1); glucose-1,6-bisphosphate synthase activity (1); fucokinase activity (1); ribosylnicotinamide kinase activity (3); sedoheptulokinase activity (1); triokinase activity (1); nicotinate riboside kinase activity (3); protein-fructosamine 3-kinase activity (1); muramyl dipeptide kinase activity (1); inositol phosphate kinase activity (11)
Aspect: molecular function
Further genes annotated only to more specific terms: 424
Evidence codes: IBA biological aspect of ancestor; IDA direct assay; IEA electronic annotation; IMP mutant phenotype; ISO sequence orthology; ISS sequence or structural similarity; TAS traceable author statement

Genes annotated directly (19):
- Cdk5 (cyclin-dependent kinase 5): enables, IDA PMID:8846918
- Cdk5r1 (cyclin-dependent kinase 5 regulatory subunit 1): enables, IDA PMID:8846918
- Chek2 (checkpoint kinase 2): enables, IDA PMID:10435585; IEA
- Clk3 (CDC-like kinase 3): enables, IDA PMID:8679717
- Coq8a (coenzyme Q8A): enables, ISS; IEA; ISO
- Csnk1d (casein kinase 1, delta): enables, IDA PMID:12270714
- Dapk3 (death-associated protein kinase 3): enables, IDA PMID:10602480
- Fn3krp (fructosamine-3-kinase-related protein): enables, IBA; IEA
- Gsk3b (glycogen synthase kinase 3 beta): enables, IDA PMID:1346104; ISS; ISO
- Itpkc (inositol-trisphosphate 3-kinase C): enables, IDA PMID:12649294; IEA
- Lrrk2 (leucine-rich repeat kinase 2): enables, ISS; IEA; ISO
- Lyn (LYN proto-oncogene, Src family tyrosine kinase): enables, TAS PMID:12007793
- Mapk1 (mitogen activated protein kinase 1): enables, TAS PMID:11687663; ISO
- Nme1 (NME/NM23 nucleoside diphosphate kinase 1): enables, ISS (has input L-threonine residue; has output O-phosphonato-L-threonine(2-) residue; has input L-serine residue; has output O-phospho-L-serine(2-) residue); ISO
- Nme2 (NME/NM23 nucleoside diphosphate kinase 2): enables, ISS (has input L-threonine residue; has output O-phosphonato-L-threonine(2-) residue; has input L-serine residue; has output O-phospho-L-serine(2-) residue); ISO
- Pstk (phosphoseryl-tRNA kinase): enables, IBA
- Rock2 (Rho-associated coiled-coil containing protein kinase 2): enables, TAS PMID:12126956
- Src (SRC proto-oncogene, non-receptor tyrosine kinase): enables, TAS PMID:12007793; ISO
- Stk39 (serine threonine kinase 39): enables, IMP (has input Slc12a2) PMID:12740379; IEA; ISO

Genes annotated directly: enables, IEA (324):
Pik3ca, Cdk11b, Ckb, Smokl1, Fggy, LOC134485047, Clk4, AABR07006724.1, LOC134485024, Guk1, Ripk2, Rps6ka5, Styk1, Stk38, Rbks, LOC134485035, Fn3k, Tnik, Adpgk, Smokyl-ps1, Pi4kb, Cdk14, Tec, LOC134484880, LOC134485063,
Mast2, Ip6k3, Camk1d, Clk2, LOC134485069, Tek, Bub1, LOC134485044, LOC134484870, Nim1k, Pkn3, Prkdc, RGD1565323, Smokl4, Nek9, Map3k13, Smok2al2, LOC134484873, Ksr2, Lats2, LOC134485019, LOC134478818, Ttn, LOC134484877, Sphk1,
Bmpr1b, Dyrk4, Map3k14, Tie1, Sik2, LOC134485056, Mapkapk5, Pik3c2g, Ern2, Smokwl3, LOC134485092, Aurkc, Zfp160l, Cdkl4, Tyk2, Tjp2, Map4k4, 4930488N24Rikl, LOC134482773, LOC134485071, LOC120100105, LOC120093081, Txk, Pbk, Map3k19,
LOC134485006, Mark4, Alk, LOC134485012, Ulk2, Idnk, LOC134485003, Lrguk, LOC134485090, LOC134485064, Wee2, LOC134485075, Pik3cd, Tnk1, LOC134482794, Nek3, LOC134485067, Uckl1, Pik3cb, Prkx, Nuak1, Cdk8, LOC134482835, Stk32b, Tssk2,
LOC134484872, Hipk2, Map3k4, Map3k6, Ipmk, Dyrk1b, LOC134485018, Fes, Mok, Fgfr2, Mpp1, LOC120093063, Nek10, Ern1, Nek5, LOC134485077, LOC134485081, Rps6ka6, Tp53rka, Cdk13, Lmtk2, LOC134480323, Stk32c, LOC134485014, Stk36,
LOC134485082, LOC134485026, Gk, 4932415M13Rikl, Smokl2, LOC134484879, Kit, Jak1, Pik3c2a, Xylb, Smokwl2, Tssk1b, Ror2, Rskr, LOC134479633, Pdk3, LOC134485087, Dyrk2, Myo3b, Dgkg, Ryk, LOC120093090, Rps6kb2, Aatk, Smg1,
LOC134485034, Smokwl5, Mast4, Dlg5, Csnk2a2, Gk5, Ripk1, Mapkapk2, Tssk6, Hunk, Rps6ka4, Lmtk3, Ror1, Mtor, Map3k21, LOC134485070, Pskh1, Vrk2, Smok2bl, Dapk1, Galk1, Uck1, Smok2a, Aldh18a1, LOC134479845,
Stk38l, LOC134482841, Pik3c3, Galk2, LOC134485061, Afdnl1, Nrk, LOC134478836, LOC134485048, Melk, Map2k6, Cdk11bl1, Map3k5, Adk, Rps6ka3, Ksr1, Btk, Map3k9, Pi4ka, LOC134485089, Pik3cg, Nek2, Dgkb, Gykl1, LOC102551311,
Stk35, Dmpk, Nlk, Smokl5, Uck2, Cerk, Acvr2a, LOC100910657, Ltk, Itk, Ip6k1, LOC134485015, Ttk, Pask, Braf, Smok4al, LOC134484878, LOC134485084, Ckm, Flt3, Dgkd, Chuk, Dgkq, Dapk2, Epha1,
Zap70, LOC134484876, Wnk2, Tssk5, Mylk, Sik3, Csnk1e, Epha2, Pik3c2b, Itpkb, LOC134485045, Card14, Mst1r, Dgki, Dgkk, Ddr2, Srpk2, LOC134482790, Ckmt1, Srms, Ephb2, Ripk4, Stk33, LOC134485091, Bmx,
Smok3al1, Srpk3, Map3k20, Etnk2, Atr, LOC134479831, LOC100911229, LOC134485033, Rps6ka2, Tlk2, LOC134485076, LOC134485065, Ckmt2, Dgkh, Smokl7, LOC134484999, Nek11, Sphk2, Gk2, Tjp3, Fgfr3, Coasy, Axl, Mast3, Wnk3,
Ip6k2, Srpk1, Map3k15, Peak1, Nek4, Abl2, Trrap, LOC134485080, Ptk6, LOC134479830, Itpka, Shpk, LOC134482784, Ephb4, Ulk1, Sbk3, LOC134485004, LOC134482834, Pals2, Prkg1, Agk, Tlk1, Smokl8, Etnk1, Smok2al1,
Ephb3, Pip5kl1, Mylk4, Clk1, Bmp2k, LOC134485001, Stk32a, Tp53rkb, Cerkl, Dclk3, Ankk1, Pim2, Lats1, Pdik1l, LOC134485079, Cdc42bpg, Map2k3, LOC134482751, LOC134485068, Cdk19, LOC134479832, Atm, Cdk15, Map2k4

Genes annotated directly: enables, IEA; ISO (24):
Abl1, Acad10, Ccnd1, Cdc7, Cdk1, Cdk6, Cdkl5, Csnk2a1, Dgka, Dgke, Dgkz, Egfr, Epha4, Irak1, Irak4, Map3k7, Mastl, Nek1, Pikfyve, Pink1, Pkmyt1, Prkd1, Prkd3, Vrk1

Genes annotated directly: enables, ISS; ISO (4):
Acad11, Ccl3, Mapk15, Rps6ka1

Genes annotated directly: enables, ISO (17):
- Akt1 (AKT serine/threonine kinase 1)
- Ccne1 (cyclin E1)
- Ccnh (cyclin H)
- Cdk2 (cyclin dependent kinase 2)
- Cdk4 (cyclin-dependent kinase 4)
- Cdk7 (cyclin-dependent kinase 7)
- Cdk9 (cyclin-dependent kinase 9)
- Cert1 (ceramide transporter 1)
- Eif2ak2 (eukaryotic translation initiation factor 2-alpha kinase 2)
- Mapk14 (mitogen activated protein kinase 14)
- Mapk8 (mitogen-activated protein kinase 8)
- Pdgfrb (platelet derived growth factor receptor beta)
- Pkn2 (protein kinase N2)
- Syk (spleen associated tyrosine kinase)
- Taf1 (TATA-box binding protein associated factor 1)
- Taok1 (TAO kinase 1)
- Trpm7 (transient receptor potential cation channel, subfamily M, member 7)

Shown not to apply (4):
- Plk5 (polo-like kinase 5): enables, ISO
- Ptk7 (protein tyrosine kinase 7)
- Scyl3 (SCY1 like pseudokinase 3): enables, ISO
- Trib3 (tribbles pseudokinase 3): enables, ISS; ISO
